# positive regulation of cytokine production involved in inflammatory response

Organism: Canis lupus familiaris
Source: Gene Ontology annotations
Aspect: biological process
Evidence codes: IBA biological aspect of ancestor; IEA electronic annotation

Any process that activates or increases the frequency, rate or extent of cytokine production involved in inflammatory response.

Genes annotated directly (3):
- IL17REL (interleukin 17 receptor E like): involved in, IBA
- IL17RB (interleukin 17 receptor B): involved in, IBA
- IL17RE (interleukin 17 receptor E): involved in, IBA

Genes annotated directly: involved in, IEA (13):
APPL1, CARD9, CD6, HIF1A, IL17D, IL17RA, IL6, MIR324, MYD88, NOD2, STAT3, TLR3, TLR4

Identifier: GO:1900017
Parent terms: is a positive regulation of cytokine production; is a regulation of cytokine production involved in inflammatory response
Regulates: positively regulates cytokine production involved in inflammatory response
